# Carcinogenesis

Organism: Rattus norvegicus
Source: Rat Genome Database disease ontology annotations
Evidence codes: IDA direct assay; IEP expression pattern; ISO sequence orthology

The origin, production or development of cancer through genotypic and phenotypic changes which upset the normal balance between cell proliferation and cell death. Carcinogenesis generally requires a constellation of steps, which may occur quickly or over a period of many years.

Genes annotated directly (25):
- Epas1 (endothelial PAS domain protein 1): ISO from CTD PMID:26735578
- Cdkn2a (cyclin-dependent kinase inhibitor 2A): ISO from CTD PMID:21526190
- Dnmt3a (DNA methyltransferase 3 alpha): disease progression, IDA PMID:21163286
- Kras (KRAS proto-oncogene, GTPase): ISO from CTD PMID:26595770
- Akr1a1 (aldo-keto reductase family 1 member A1): ISO from CTD PMID:32805337
- Pafah1b1 (platelet-activating factor acetylhydrolase 1b, regulatory subunit 1): ISO from CTD PMID:24487275
- Gata3 (GATA binding protein 3): ISO from CTD PMID:35115686
- Dnmt1 (DNA methyltransferase 1): disease progression, IDA PMID:21163286
- Cux1 (cut-like homeobox 1): ISO from CTD PMID:24316979
- H19 (H19 imprinted maternally expressed transcript): ISO from CTD PMID:32739445
- Cav1 (caveolin 1): ISO from CTD PMID:29247004
- Abl1 (ABL proto-oncogene 1, non-receptor tyrosine kinase): ISO from CTD PMID:23968727
- Tnfsf8 (TNF superfamily member 8): ISO from CTD PMID:11552987
- Pou5f1 (POU class 5 homeobox 1): ISO from CTD PMID:35506701
- Erbb2 (erb-b2 receptor tyrosine kinase 2): ISO from CTD PMID:25221644
- Mir143 (microRNA 143): ISO from CTD PMID:28736328
- Adprh (ADP-ribosylarginine hydrolase): ISO PMID:21697277
- Sox2 (SRY-box transcription factor 2): treatment, IEP PMID:37259369
- Akt1 (AKT serine/threonine kinase 1): ISO from CTD PMID:32045588
- Sparc (secreted protein acidic and cysteine rich): ISO from CTD PMID:26783756
- Isg15 (ISG15 ubiquitin-like modifier): ISO from CTD PMID:35506701
- Nfe2l2 (NFE2 like bZIP transcription factor 2): ISO from CTD PMID:29228771
- Braf (B-Raf proto-oncogene, serine/threonine kinase): ISO from CTD PMID:24717435
- Met (MET proto-oncogene, receptor tyrosine kinase): ISO from CTD PMID:32045588
- Map3k8 (mitogen-activated protein kinase kinase kinase 8): ISO PMID:15287022; ISO PMID:23533274

Further genes annotated to more specific terms (145):
Slc40a1 Gsk3b Cat Pten Mir150 Sod2 Myc Arl6ip5 Esr1 Esr2 Alk Mir146a Mir21 Mirlet7c-1 Wnt5a Mir190a Nos2 Actg1 Rela Tp63 Mir34b Ncf1 Ctnnb1 Mmp9 Kcnd2
Lgals3 Cdh1 Il6 Stat3 Mir34c Mir320a Lin28b Por Tcn2 Apc Nanog Bcl2 Pdcd4 Atf3 Aicda Tp53 Krt19 Mir25 Mmp14 Prom1 Slc2a1 Hmgn1 Mir200b Edn1 Cldn1
Sod1 Vegfa Mapk8 Mir205 Krt15 Nfkb1 Bcr Nrg1 Jun Phlpp1 Mir191 Il7r Nsd2 Aldh1a1 Krt5 Satb2 Foxa1 E4f1 Irs1 Tnfaip3 Parg Cyp2a1 Sp1 Akr1c2 Igf2bp1
Mycn Lin28a Tlx1 Pxn Phgdh Pim1 Jak2 Mdm2 Fn1 Akr1c1 Notch1 Wfdc21 Meg3 Mir30d Mir92b Mir185 Tgfb1 Pgbd5 Myd88 Mir15b Nt5e Akr1c3 Loxl2 Cd34 Krt14
Ctnnd2 Mir155 Igbp1 Brca1 Snai1 Fos Muc1 Zeb2 Mir29a Mir99b Mir106a Chrna9 Cdkl2 Ebf1 Mir221 Eno2 Cxcr4 Git1 Mir374b Kcnh2 Vim Ctbp2 Igf1r Mitf Ezh2
Eif3i Rac1 Zeb1 Errfi1 Hmox1 Tfrc Egf Suv39h1-ps1 Suv39h1 Hras Ccnd1 Gclc Mir877 Slc16a1 Ehmt2 Ptk2 Tsc22d1 Hif1a Ocln Parp1

Identifier: DOID:9007702
Synonyms: Carcinogeneses; Oncogeneses; Oncogenesis; Tumorigeneses; Tumorigenesis
Parent terms: is a Neoplastic Processes
Child terms with annotated genes: Neoplastic Cell Transformation (150)
